Gene set: dhx32
Species: Homo sapiens
Database: Harmonizome dataset GeneRIF Biological Term Annotations
Description: DEAH (Asp-Glu-Ala-His) box polypeptide 32. DEAD box proteins, characterized by the conserved motif Asp-Glu-Ala-Asp (DEAD), are putative RNA helicases. They are implicated in a number of cellular processes involving alteration of RNA secondary structure such as translation initiation, nuclear and mitochondrial splicing, and ribosome and spliceosome assembly. Based on their distribution patterns, some members of this DEAD box protein family are believed to be involved in embryogenesis, spermatogenesis, and cellular growth and division. This gene encodes a member of this family. The function of this member has not been determined. Alternative splicing of this gene generates 2 transcript variants, but the full length nature of one of the variants has not been defined. [provided by RefSeq, Jul 2008] (NCBI Entrez Gene Database, 55760)
Set type: biological term
Association: gene-biological term associations from literature-supported statements describing functions of genes
Measurement: association by literature curation

Genes (2):
- DHX32 (DEAH-box helicase 32 (putative))
- HSPD1 (heat shock protein family D (Hsp60) member 1)
